# TG(18:3(9Z,12Z,15Z)/20:4(5Z,8Z,11Z,14Z)/18:4(6Z,9Z,12Z,15Z))

Organism: Homo sapiens
Source: Harmonizome dataset HMDB Metabolites of Enzymes
Set type: metabolite
Association: protein-metabolite associations by manual literature curation
Measurement: association by literature curation

Genes (34):
- CEL (carboxyl ester lipase)
- LIPC (lipase C, hepatic type)
- CPT1B (carnitine palmitoyltransferase 1B)
- CES1 (carboxylesterase 1)
- LIPE (lipase E, hormone sensitive type)
- LIPG (lipase G, endothelial type)
- MTTP (microsomal triglyceride transfer protein)
- LIPA (lipase A, lysosomal acid type)
- MOGAT2 (monoacylglycerol O-acyltransferase 2)
- LIPF (lipase F, gastric type)
- APOA1 (apolipoprotein A1)
- CD36 (CD36 molecule (CD36 blood group))
- CPT1A (carnitine palmitoyltransferase 1A)
- APOA4 (apolipoprotein A4)
- PNPLA3 (patatin like domain 3, 1-acylglycerol-3-phosphate O-acyltransferase)
- PNLIPRP1 (pancreatic lipase related protein 1)
- PNPLA4 (patatin like domain 4, phospholipase and triacylglycerol lipase)
- MOGAT1 (monoacylglycerol O-acyltransferase 1)
- PNLIP (pancreatic lipase)
- APOA5 (apolipoprotein A5)
- APOC3 (apolipoprotein C3)
- SLC27A1 (solute carrier family 27 member 1)
- PNLIPRP2 (pancreatic lipase related protein 2 (gene/pseudogene))
- LPL (lipoprotein lipase)
- P4HB (prolyl 4-hydroxylase subunit beta)
- MOGAT3 (monoacylglycerol O-acyltransferase 3)
- DGAT1 (diacylglycerol O-acyltransferase 1)
- CPT2 (carnitine palmitoyltransferase 2)
- CETP (cholesteryl ester transfer protein)
- DGAT2 (diacylglycerol O-acyltransferase 2)
- APOE (apolipoprotein E)
- APOB (apolipoprotein B)
- PLB1 (phospholipase B1)
- MGLL (monoglyceride lipase)

Link: http://www.hmdb.ca/metabolites/HMDB55282
